Cell type: Immune cells, Adipose
Species: Mus musculus
Database: singleCellBase
Papers: Stromal Cells Covering Omental Fat-Associated Lymphoid Clusters Trigger Formation of Neutrophil Aggregates to Capture Peritoneal Contaminants
Tissue: Adipose

Markers, PMID 32294409 (1):
- Ptprc (protein tyrosine phosphatase receptor type C)
